Organism: Homo sapiens
Source: Probes & Drugs

Targets (4):
- EGFR (epidermal growth factor receptor): covalent; biochemical pActivity 7.86
- BTK (Bruton tyrosine kinase): covalent; biochemical pActivity 8.74
- FLT3 (fms related receptor tyrosine kinase 3): biochemical pActivity 5.76
- BLK (BLK proto-oncogene, Src family tyrosine kinase): biochemical pActivity 7.16

Compound: PD136651
